# bisindolylmaleimide IX

Organism: Homo sapiens
Source: DSigDB
Evidence: Therapeutic Target Database

Inhibitor (14):
- AKT1 (AKT serine/threonine kinase 1)
- AKT2 (AKT serine/threonine kinase 2)
- AKT3 (AKT serine/threonine kinase 3)
- GSK3B (glycogen synthase kinase 3 beta)
- LCK (LCK proto-oncogene, Src family tyrosine kinase)
- MAPK1 (mitogen-activated protein kinase 1)
- MAPK11 (mitogen-activated protein kinase 11)
- MAPK12 (mitogen-activated protein kinase 12)
- MAPK14 (mitogen-activated protein kinase 14)
- MAPK8 (mitogen-activated protein kinase 8)
- PRKCA (protein kinase C alpha)
- ROCK1 (Rho associated coiled-coil containing protein kinase 1)
- RPS6KB1 (ribosomal protein S6 kinase B1)
- SIRT1 (sirtuin 1)
